tRNA wobble adenosine to inosine editing
Homo sapiens, Gene Ontology annotations

The process in which an adenosine at position 34 of a tRNA is post-transcriptionally converted to inosine. The wobble nucleoside of the tRNA sequence  (position 34) corresponds to the first position of the anticodon.

Identifier: GO:0002100
Parent terms: is a tRNA wobble base modification; is a adenosine to inosine editing
Aspect: biological process
Evidence codes: IBA biological aspect of ancestor; IEA electronic annotation; ISS sequence or structural similarity

Genes annotated directly (2):
- ADAT2 (adenosine deaminase tRNA specific 2): involved in, IEA; ISS; IBA
- ADAT3 (adenosine deaminase tRNA specific 3): involved in, ISS
